Organism: Homo sapiens
Source: Enrichr library lncHUB lncRNA Co-Expression
Set type: genes whose expression correlates most with the named gene across public RNA-seq samples
Resource: https://amp.pharm.mssm.edu/lnchub/

Genes (100):
- AEN (apoptosis enhancing nuclease)
- ANHX (anomalous homeobox)
- BEND3 (BEN domain containing 3)
- C19orf85 (chromosome 19 open reading frame 85)
- CLEC4D (C-type lectin domain family 4 member D)
- CPEB1 (cytoplasmic polyadenylation element binding protein 1)
- CSAG1 (chondrosarcoma associated gene 1)
- CT55 (cancer/testis antigen 55)
- CTAG2 (cancer/testis antigen 2)
- DAZL (deleted in azoospermia like)
- DCAF4L1 (DDB1 and CUL4 associated factor 4 like 1)
- DCAF4L2 (DDB1 and CUL4 associated factor 4 like 2)
- DCAF8L2 (DDB1 and CUL4 associated factor 8 like 2)
- DDX4 (DEAD-box helicase 4)
- DDX43 (DEAD-box helicase 43)
- DDX53 (DEAD-box helicase 53)
- DHX33 (DEAH-box helicase 33)
- DMRT1 (doublesex and mab-3 related transcription factor 1)
- ERCC6L (ERCC excision repair 6 like DNA helicase)
- ERVW-1 (endogenous retrovirus group W member 1, envelope)
- FAM124B (family with sequence similarity 124 member B)
- FAM133A (family with sequence similarity 133 member A)
- FAM222B (family with sequence similarity 222 member B)
- G2E3 (G2/M-phase specific E3 ubiquitin protein ligase)
- GABRA3 (gamma-aminobutyric acid type A receptor subunit alpha3)
- GIP (gastric inhibitory polypeptide)
- GTSF1 (gametocyte specific factor 1)
- HDGFL1 (HDGF like 1)
- HERC5 (HECT and RLD domain containing E3 ubiquitin protein ligase 5)
- HIC2 (HIC ZBTB transcriptional repressor 2)
- HYAL4 (hyaluronidase 4)
- IGF2BP1 (insulin like growth factor 2 mRNA binding protein 1)
- IL12B (interleukin 12B)
- IQCF1 (IQ motif containing F1)
- KHDC3L (KH domain containing 3 like, subcortical maternal complex member)
- LUZP4 (leucine zipper protein 4)
- MAGEA12 (MAGE family member A12)
- MAGEA2 (MAGE family member A2)
- MAGEA2B (MAGE family member A2B)
- MAGEB1 (MAGE family member B1)
- MAGEB2 (MAGE family member B2)
- MAGEC1 (MAGE family member C1)
- MAGEC2 (MAGE family member C2)
- MKRN1 (makorin ring finger protein 1)
- MSH2 (mutS homolog 2)
- MYBL2 (MYB proto-oncogene like 2)
- NAA11 (N-alpha-acetyltransferase 11, NatA catalytic subunit)
- NANOG (Nanog homeobox)
- NANOGP8 (Nanog homeobox retrogene P8)
- NANOS3 (nanos C2HC-type zinc finger 3)
- NLRP9 (NLR family pyrin domain containing 9)
- NR6A1 (nuclear receptor subfamily 6 group A member 1)
- OR8A1 (olfactory receptor family 8 subfamily A member 1)
- OR8G1 (olfactory receptor family 8 subfamily G member 1)
- PHC1 (polyhomeotic homolog 1)
- PHTF2 (putative homeodomain transcription factor 2)
- PIWIL2 (piwi like RNA-mediated gene silencing 2)
- PPP4R3C (protein phosphatase 4 regulatory subunit 3C)
- PRAME (PRAME nuclear receptor transcriptional regulator)
- PRR23A (proline rich 23A)
- RBMXL2 (RBMX like 2)
- RBMXL3 (RBMX like 3)
- REDIC1 (regulator of DNA class I crossover intermediates 1)
- RNF17 (ring finger protein 17)
- RPL10L (ribosomal protein L10 like)
- SALL4 (spalt like transcription factor 4)
- SLC66A3 (solute carrier family 66 member 3)
- SOCS4 (suppressor of cytokine signaling 4)
- SPMIP9 (sperm microtubule inner protein 9)
- TBPL2 (TATA-box binding protein like 2)
- TCL1B (TCL1 family AKT coactivator B)
- TGIF2LX (TGFB induced factor homeobox 2 like X-linked)
- TGIF2LY (TGFB induced factor homeobox 2 like Y-linked)
- TPTE (transmembrane phosphatase with tensin homology)
- TPTE2 (transmembrane phosphoinositide 3-phosphatase and tensin homolog 2)
- TSPYL6 (TSPY like 6)
- VRTN (vertebrae development associated)
- WDCP (WD repeat and coiled coil containing)
- WDHD1 (WD repeat and HMG-box DNA binding protein 1)
- WDR46 (WD repeat domain 46)
- WDR62 (WD repeat domain 62)
- ZAN (zonadhesin)
- ZBTB39 (zinc finger and BTB domain containing 39)
- ZFP42 (ZFP42 zinc finger protein)
- ZNF200 (zinc finger protein 200)
- ZNF490 (zinc finger protein 490)
- ZNF492 (zinc finger protein 492)
- ZNF534 (zinc finger protein 534)
- ZNF560 (zinc finger protein 560)
- ZNF578 (zinc finger protein 578)
- ZNF595 (zinc finger protein 595)
- ZNF676 (zinc finger protein 676)
- ZNF705B (zinc finger protein 705B)
- ZNF705D (zinc finger protein 705D)
- ZNF716 (zinc finger protein 716)
- ZNF723 (zinc finger protein 723)
- ZNF728 (zinc finger protein 728)
- ZNF729 (zinc finger protein 729)
- ZNF98 (zinc finger protein 98)
- ZNF99 (zinc finger protein 99)

Gene list: LINC02335
